Krt6b
Mus musculus, miEAA, NPInter mature

microRNAs (9):
mmu-miR-468-3p, mmu-miR-429-3p, mmu-miR-881-3p, mmu-miR-15a-3p, mmu-miR-155-5p, mmu-miR-710, mmu-miR-708-3p, mmu-miR-679-5p, mmu-miR-672-5p
